Organism: Homo sapiens
Source: Enrichr library DisGeNET
Set type: genes associated with a disease
Resource: https://www.disgenet.org

Genes (30):
PLAT, SERPINE1, GCFC2, MMP9, IL1B, IL13, IL18, TIMP2, CTSC, NOD2, TLR2, IL1RN, IL1A, VDR, TLR4, TIMP1, IL4, NLRP2, CCR5, MMP2, HLA-A, CXCR1, CXCL8, C20orf181, NOS3,
MMP12, NLRP3, TNF, MMP8, HLA-B

Set: Aggressive periodontitis, generalized
